Cell type: Mast cells, NA
Species: Homo sapiens
Database: singleCellBase
Subtypes: CD69 mast cells
Papers: Intra-and Inter-cellular Rewiring of Human Colon during Uicerative Colitis
Tissue: NA

Markers, PMID 31348891 (36):
AC004791.2, ADCYAP1, AMHR2, CALB2, CMA1, CPA3, CTSG, FCER1A, GATA1, GATA2, GCSAML, H3-3B, HDC, HPGDS, IL13, IL1RAPL1, IL33R, KIT, KRT1, LTC4S, MALAT1, MAOB, MS4A2, RGS13, RHEX,
RP11-354E11.2, RP11-557H15.4, SIGLEC8, SLC18A2, SLC45A3, SVOPL, TAL1, TPSAB1, TPSD1, VWA5A, XXbac-BPG13B8.10
